regulation of phosphatase activity
Homo sapiens, miEAA, miRPathDB GO Biological process mature

microRNAs (12):
hsa-miR-199a-5p hsa-miR-148a-3p hsa-miR-4791 hsa-miR-3201 hsa-miR-1-3p hsa-miR-505-5p hsa-miR-451a hsa-miR-497-5p hsa-miR-214-3p hsa-miR-29b-3p hsa-miR-5011-5p hsa-miR-369-3p
